Transcription factor: Raf (Raf oncogene)
Organism: Drosophila melanogaster
Source: TFLink, small- and large-scale evidence (part 1 of 2)

Targets (5752):
Dolk CG18428-RA CG7675 CG13762-RB spz6 Taf3 Ttd14 CG15404-RA fsd lectin-28C CG42360 Tret1-1 CG2641 CG17338 woc-RB Chd1 Cyp301a1 Cad96Ca MESK2 fabp ND-24 CG18259 hyd mam Sumo
CG14646-RA shot CG10949 CG2930 CG10527 Cul4 nero nwk Cad99C rdog sog cn CG11882 Surf6 PCB Gmap CG32512 dpy NSD conv mRpL22 Msr-110-RC CG12112 mRpL1 CG42330-RE
Jhe2 CG14351-RA bsf CG46385 CG32579 ken CG7006 rho-6 Der-1 RpL17 Jwa CG17838-RF CG9839 mahj lama CG40045 Fili-RC CG34377 CT19744 lute Corin Tasp1 gry-RB CG14441 ihog
CG13087-RA B-H2 CG13506 Larp7 MED8 IntS14 CG31230 Ip6k CG33939 CG14326 FBXO11 polo fal PIG-T CG17698 RhoL rpk xmas CG15533 Cdc42 eIF2Bepsilon RanBP3 Rad1 CG3225 Art2
dpr19 Trs23 elB CG42306 CG18213 Kcmf1 ZnT63C Dsp1 CG3703 CG31126-RA Haspin Mnn1 olf413 CG31871 Poxn cype dod bol trv CG3641 SCaMC CG42240-RA CG10332 Ssadh spn-B
RabGGTb NAT1 CG12947-RB CG12224 Sfp26Ad kek3 CG16936-RA CG3740 CG6685 baz CG42748 CG17211 yellow-b SREBP osp CG1309 CG3376 CG16700 CG1622 pyd-RJ Coa7 fs(2)ltoPP43-RA CG31121 gb CG5447
rdgBbeta CG8187 CG13086 CanA-14F cpo FucT6 Jasper CG10151-RD Targ3 Traf4 Nph CG7227 l(2)05714 IRSp53 CG42516 CG2116 CG11601 Tango1 CG14656-RA Sil1 DnaJ-H-RB Fili pum Rm62 mldr
Hs3st-A dac CG6055 CG32301 GLaz-RA dnr1 CG18599 IleRS CG43293 CG17494-RB CG5611 eys CG9674 RalGPS CG13886 Sdr Rassf PIG-B CDase Eip93F CG30349 Wdr62 CG5180 BtbVII Su(var)2-HP2
Tapdelta RIOK2 CG13531 CycA fne Lcp9 Prosbeta5 CG10366 Nedd4 qtc Ddx1 Fer2-RA ct CG14408 Cyp6d4 CG3277 Setd3 pre-mod(mdg4)-P CG15916 cnn Pi3K21B CG17321 CG14864-RA Atxn7 CG13775-RA
Tsp86D Pgant1 CG13501 Rrp6 CG11473-RA E(spl)m7-HLH CG16854 Fib RpS28b sgg CG32812 CG4133 Nbr Prx6b pros bcd pps-RA Teh1 Eip63F-1 CG18135-RA fs(2)ltoPP43 Pisd MESR6 Appl Nup54
Dab CG12213-RB MFS17 drpr PolE1 chb CG3663 Iswi CG1142 AcCoAS UbcE2M Ih-RH lola Coq9 CG34115 CG13897-RA CG34346-RD kek1-RA gcm2 dhd retm Dph5 CG7966 Ns1 Ythdf
mxt nocte brp-RF cnir-RA bowl LTV1 Vha13 sw CG31937-RA Syn2-RE CG33493 Cyp18a1 NaCP60E Karl Tom40 l(3)neo38 CG3651 Arc1 CG3626 CG14995-RD CG15365 ras Gpi1-RA aop CG11367
CG14481 ND-PDSW DnaJ-60 Orai CG6287 loaf Eph pll del CG31626-RB COX7A GstD9 CG46309 smog Pgant8 Camta Stip1 Nup35 Sobp CG18428 CG12541 Rrp40 dp-RC Got2-RA Fkbp39
Nplp1 GstT3 CG3842 rin CG17734-RB CG32428 btz CG13919 tbrd-3 hfw CG6847 Mgstl-RA CG1607 milt CG13667-RB Aps Elp1 CG32694-RD capu CG32782-RC tj Dmel\CG30456 dve twz AQP
CG17839 dib Cyp4e2 Indy EMC2B RpS8 CG31998-RA prd CG33171-RE Hrs SecS CG46280 CG30089 Ptpa CG11127 Chi CG13996 Unr Rpt4-RA CG11935 Orc1 PpV GstT4 CG14085 sowah
Krn CG6983 CG42260-RA CG15891 stai-RB PIP4K Vti1a Bre1 CG33947 run CG3918 CanB2 seq CG11089 CG13689 CG32221 unc-4 feo Gbs-76A CG5592 PolD1 snama Rilpl CG7272 nrm-RB
CG42260 LRR Pez CG33932 Mettl3 ATPsynF CG6425 CG9205 CG14186 Ube4B CG42324 Adss Gdap2 CG12608 Bap55 Pitslre CG18659 CG42245-RA CG9663 CG10026 moody Eno Adgf-A2 DAAM Karl-RB
RecQ5 Atg1 raw polybromo mRpL11 ema drongo-RE l(2)k01209 subdued HIP-R CG43954 enc Nmda1 NTPase sim CG9855 CG12769-RB RpS9 Hmgcr CG14207 prtp Spn55B Sox100B-RA CG11396 CG14312
BubR1 Ttc7 Psn lili Megf8 mthl8 pic hzg Thor E(spl)malpha-BFM CG7530 c11.1 Ace beta-Man Vta1 sNPF CG11409 CG7509 CG11353 CG12213 CG5455 CG8617 scramb1 CG13398 CG42492-RC
CG14864 CG32182 AspRS Datp CG13560-RA fmt Sp1 CG30419 usp CD98hc CG32333 sda RpS15Aa CG33639 Unc-115a kibra BicD Wdr37 sut4 CG4294 CG44355 plum Tre1 CG11294 Rh5
Atg6 BTBD9 tei CG9815 plu Frl CG31140 Pdcd4 CG13002 CG15747 Uba1 CG17490 unc-13-RC TTLL15 Eglp1 Kpc1 SRPK PRAS40 Skp2 Osi8-RA SF2 CG32085 Atf-2 alphaCOP Fim-RC
CG13220 Asx p CG34352-RA Patj ATP7 egl rho-6-RB Mkp3 Smr gce-RA Su(var)2-10-RI CG34001 CG14439 Fatp1 His2Av Nup44A Eip75B Trc8 CG10355 Su(P) SRPK-RA corto CG17746 Buffy
CG42327 Pink1 CG33453 CG9171 CG6761 mRpL15 jp CG11180 CG31793 CG9346 Glo1 Trpgamma CG11049-RE Srg3 CG8600 FoxK haf-RA mRpL40 CG32158-RE CG17646 Gk2 tal-2A Mnt Echs1 dop
CG10512-RA verm Fur1 Cpr49Ah CG16779 SLC5A11 14-3-3zeta Mcm6 tmod-RC bip1 tll phtf CG6294 crb CG31041 CG6854 lectin-22C CG11608-RA Ehbp1 sug GstE11 CG5355 sgll Kmn2 CG14693
tou Pex7 Mcm7 Ggamma30A Arf6 ATP8B GluClalpha ncm SLIRP1 Nlg2 bves RnpS1 knrl Tbc1d15-17 LysRS CG31232 CG46244 chic AGBE Mes2 Nt5c CG7408 HPS4 igl sl
Dic1 CG34033-RA mri l(3)L1231 NetB sll ss shg Pp2C1 TMS1-RA Deaf1 Sema5c BcDNA.GH02712 CG13896 gdl PQBP1 CG4332 CG6497 shps Or9a CG18094 sqh Rip11 CG42307 CG12391
CG1486 hng3 pre-mod(mdg4)-N TP53INP CG40451-RA byn GABA-B-R3 CG5853 CG30379 Pgant9 Fen1 spdi Pex19 SLO2 CG5151 CG31075 CG7702 RpL10Ab wac Eip74EF CG15533-RA Dbx Rim-RA dos Slmap
CG11885 CG42488 Rnp4F eg CG31367-RA Ifrd1 CG31221 Sec61alpha mura-RC Ran Polr2A THADA Bem46 CG42663-RB Nadk1a jigr1 CG12091 Zyx otu CG3655 Ccm3 NetA CG32679-RA betaTub97EF EMC5
Prosalpha3 CG43389 Cda5 Gabat crp wgn CG33268 Gorab Sik3 cora CG2931 CG5910 pdm3 CG17652 LPCAT Cka CG1764 D19B Esp GluRIB CG13784 RpL8 brk tant Rrp6-RB
Tsp66E alphaSnap TTLL12 RpS23 Prp18 Grip sta WASp CG10433 shi TBPH beat-Ia-RA PTP-ER CIAPIN1 CG5989 PsGEF RpS30 CG5196 osi Boot CG11050 CG11147 OtopLa CG32164-RA CG1648
RpL26 Dlg5 CG31809 CG31279-RB ana CG43078 CG8176 CG1360 RabGGTa CG17834 CG17658 Acp32CD eIF2gamma ENGase Tmem214 Sxl Nopp140 Spn77Ba Drep1 zfh1 AOX4 CG13326 Naa30A CG31292-RA Cyp9c1
CG11815 UbcE2H sn CG9003 Dtg Ufd1 CG12851 CG9945 CG31937 Ote CG9406 wb Son EDTP CG34106-RA HIPP1 Gem2 CG17287 CG17267 CG2310 CG17327 AGO1 Pngl Sap47 par-1
Ts bru3 CG14182 Nmdar1 MED25 ScpX SPoCk-RC Boh2 grn RpL35A CG12984 CG1951 CG45087 Baldspot Srp54k Oatp30B-RC CG14989 CG9806 BcDNA.GH04922 tkv-RC Gga CG32813-RE CG17075 CG15083 side-RB
bbg-RC Nelf-E hkb mod(mdg4) Mst36Fa uncNacbeta CG30460-RB pain CG9902 dap qless mge CG11360 gcm Pepck CG17735-RB Lim3 Ntf-2 BcDNA.GH07466 Nt5a alphaKap4 Vps60 ND-13B hoe1 CG11686
CG42402-RA SdhC CG34126 nAChRbeta1 Sec15 Sting fax cyr Kr-h2 CG34005 Vdup1 CG14646 grp EMC1 ph-d-RB CG6511 DopEcR RpL13 knon CG6013 trx Spec2 Mio-RE Reps CG10418
Usp16-45 aux Ccdc56 Btk VhaSFD dco PolE2 CG42806-RB CG11151 fz4 Root ACXD CG31729 ex CG11905-RJ ast HmgZ trh RagC-D Six4 Sirt1 Zpr1 Agpat4 Sec8 CG30466
Sfxn2 BORCS7 RhoGEF64C Faf2 tum eIF4G1 tai-RA CG34200 Dh44 erm Hsc70-5 Atg18b MESR4 Galk Scgbeta caly Pur-alpha CG34424-RA CG2841 Ktl mthl5 Sec71 CG30183 so CG30394
Ets96B UQCR-Q AP-2alpha Irp-1B Taf9 CG4239 Liprin-gamma Csp CG6739 CG13692 CG17493 CG5439 cysu PNPase Cpr97Eb loco CG14235-RA CG4896 MFS14 rhea SppL lmgB E5 Srp14 tara
CG14185 Amun CG31195 Hmbs CG16970-RA CG30423-RB CG9691 CG30460 CG43693 CG8298 CG14478 Gbeta76C CG12984-RA Trpm SmE CG32813-RD Cdk4 C15 RpS29 CG43386 CG31141 dgt3 CG14635 CG33170 r-l
mtTFB1 CG14050 Hacd1 snsl TTLL5 Hmr Bka Dgk CkIalpha Shrm fliI lbe CG3500 Mekk1 aSMase CheB42c Kyat scramb2 Hs2st CG30116 RpL23 CG8547 galla-2 CG14764 salm
Spc25 CG3037 FucTA CG1299 nebu CG32425 Nup37 alpha-Spec l(2)gl CG6420 CG32955 l(2)k04810 CG32182-RA Fak corolla Nup58 mrva RecQ5-RB CG15646-RA Klp10A CG2201 GluProRS CG1571 kek2 RNF220
Actn CG2017 CG12746 CG6001 Dp CG1440 Cyt-b5-r bsh SmD3 bdg E2f2 CG1103 Sox14 MFS3 Sry-alpha RanGAP Tpt CG32554 ATPsynE Spn-RA CG4707 PhKgamma-RA Ca-Ma2d mael CG6695
CG6959 CG14830-RA CG15269 CG5854 Ppt2 ktub Atg18a Tmhs Vsx1 Vajk1 spd-2 Gli CG14608-RC Nemp Atpalpha H Gycbeta100B HP1c CG17127 dl Taf13 CG8468 Bcat CG32473 disco-r
aPKC CG32264-RE CG34033 CG32141-RA PGRP-LC Cortactin PIG-U Ipp CG30105 cuff DZIP1 sty Anp32a scro CG1850 tlk-RC Hr4 Acsl Pkc98E Tlk CG11413 CG9008 Dys toc ImpE3
p47 RanBPM CG32316 CG30323 CG31063 CG17667-RB GlcAT-S Xbp1 CG11444 AGBE-RA CG3308 ATPsynbeta Strica Fer1HCH CG11498 gukh chinmo CG7737 bru-2-RE CG3198 Hsc70-4 Ctr9 Elp2 ebd1 Slbp
CG5080 Swt1 RpLP2 park CG32541-RA Abl CG11737 CG42568 CG13994 mthl9 eIF4G2 CG4972 Ptpmeg2 CG32195-RA Zip99C Obp83g ric8a CSN6 Vti1b kis-RA CycE CG11000 CG4037 CG13671 Abd-B
CG8243 mRpL53 Gr97a Dip2-RA form3-RA Egfrap Serinc BBIP1 bbc Pif1A Sep4-RG CG8314 Nckx30C CG14434 CCT2 pasi2 Nup50 Pss CG14339 Yip1d1 Awh Rbbp5 Fitm pix Spt6
Hsp60A rogdi CG12828 l(3)73Ah CG33687 Cals Synj tos Gug CSN8 CG33523-RD CG43658 CG7985 Ndf Galphao CG33170-RA PKD Mpp6 Syt1 CG15443 Atox1 CG42550-RA esn CG6118 mRpS6
Wnt4 Pgant5 CG41378 asl stg SP2353 CG14879 ecd jet-RA Flacc MFS18 CenB1A RNASEK CG15118 Gtpx CG17323-RA Patronin LamC unc-119 dmGlut RhoGAP15B dsx-c73A CG10194 Pect Mdh2
CG14391 Vm32E Mur89F nod Anp CG12341 Rrp4 CG10565 CG10126 CG15111 jog-RB wit bif Rpt4 Sp7 orb2 alpha-Man-Ib Maf1 PRL-1 schlank xit CG44004 Trp1 Pak LysB
CG5004 Abcd3 gry Rab11-RB CG3744 sno Rab6 ltl Mmp1-RD fkh RpS15 mfas Ir-RC mfas-RK CG10365 eff vari Smg5 CG5822 CG33791 Dh44-R2 Bx BcDNA.GH08789 tej CG6479
CG8051 CG43394 Kal1 wry CG11069 ebi CG3408 Rab7 Dlip3 CG10543 CG42536-RA east orb CG33181 Jheh1 Idh CG6044 RpS25 Naa35 CG32772 Ing3 Cln7 oaf bark koko
HBS1 ems Non1 Rala tex Sb Tctp Usp12-46 bs rux Ilp8 Nap1 CG13742 Cks30A tweek beg Hel25E upd3 Aats-lys-RC CG9643 CG34132 CG10936 Dg Gld GILT1
CG7029 Pfdn5 CG11454 CG15172 CG43116 CG33558-RA zetaCOP CG6481 GstE13 botv Prosbeta7 norpA Nuf2 Dsor1 CG15803-RA gh06087 ASPP CG2921 Ent1 Magi CG12107 pr Spn43Aa peng tay
mRpL52 Kdm2 CG34345 Sec63 CG32372-RA glo CG32428-RA vri Chpf Orp8 RpS11 CG13148 ERp60 nsl1 CG8834 CG32365 Kdm3 CG31222-RA Try29F CG43736 CG8319 fred-RB msn stops dpr12-RB
msi-RB SPH73 CG45218 SoxN Dpm3 CG12268 CG1273 unk ksh CG11426 nw cos mas Jupiter fiz Cda4 CG5767 Osi2 Mic26-27 CG34164 CG4627 CG42784 yellow-e CG43980 CG1636
kug CG13339-RA CG15891-RA CstF64 CG12929-RB wap jef CycB3 Fkbp59 S6k CG17104 CG14764-RA vas kst side RpL18A ND-49 ACC Syx5 CG18659-RA crm CG5886 Ire1 CG12947 CG42524
Ncc69 CG31869 S2P CG32147 CG10874-RB CHES-1-like-RA CG15814 Glys hwt CG32301-RC CtsL1 CG11279 CG11857 CG30472 CG44247 CoRest Hsp83 PPP4R2r CG32813 su(w[a]) Axs-RB pigs l(3)82Fd-RB nemy Taf1
Decay CG10286 Alh Usp32 Gbs-70E CG7879 Ufsp1 Rdh CG34370 RpL3 Glyat Cip4 CG12964 verm-RF CG34354-RE CG17681 Dscam1 Mcm2 CG43366 bou Roe1 CG6310 cbt gro CG10479
CG31650 Mybbp1A CG3358 Rpp20 trbd Ndfip CG9480 dpr20 RpL7-like kra CG4374 Pkn CG10731-RA bon CG12853 Ocrl Syx1A eIF3h CG4328 ed CG43219 CG34299 CG33256-RA Gnpat Afg3l2
Usp2 mt:ND1 Chro AspRS-m CG15025 Tango11 CG33691-RB Nt5b CG8195 CG32816 CG6424 ced-6 Non2 bam lap CG11145-RA CG14220 CycC G9a vg Nup153 CG42322 Tm1 Ac76E CG15739
CG15717 beta-PheRS nesd CG10713 EloB mtgo CG31224 RluA-2 PH4alphaMP CG14257 Naprt CG32473-RB CG11145 OtopLc Sln CG14207-RA insb Atet Ptp99A frj CG15120 PGRP-LA cyc CHKov2 Pop2
CG8441 CG33941 Zw CG45071 CG5558 Wsck Cks85A vfl-RB CG32447 Su(Tpl) PPP1R15 AlaRS-m CG42337 CG30460-RA RhoBTB CG2211 CG32194 CG15639 Fim CG14292 vers pho Pdp1 RagA-B CG11257-RA
CG14995 RasGAP1 Pop1 dwg SkpA Cbl VGlut CG10600 tin IP3K1 CG15098 tw ome out Cerk HERC2 MCU wg Sgf29 CG10209 CG42542 corn gogo Dscam4 Elovl7
tkv Caper CG33274-RA CG32133-RA mbt tapas pb Myc alt eIF3b SdhA CG14645 fwe Hr51 SamDC Mgat2 Galphaq CG31751 Adk3 slgA mRpS26 Rfx-RA Vps33B mwh PhKgamma
Polr1D Toll-9 CG41128 stai Trap1 CG6184 Dyrk2 heca Ptp4E RFeSP CG31705 CG12769 Pka-R2 cyst CG10098 SNF4Agamma CG16956-RA Pde6 CG9411 Sox15 CG12384 Jon65Ai pre-mod(mdg4)-I CG10405 Cyt-c-p
Gint3 boi CG9586 Mbs-RA Hyls1 Acyp2 GstE3 CG3223 pths fd102C mt:ND3 CG8765 mys Nsf2 CG3386 CG5828 Caf1-180-RB oc RpL27A Dic61B Pvf1 CG11658 tow Ank2-RH ND-ASHI
CG15894 CG4949 ssp3 Dgkepsilon cac CG11776-RA Pgant4 Fdx2 dp22 CG4612 rdgB rumi CG17597 Taf7 CG17078 Hrb27C Mmp1 Arl1 CG12104 scf CG34417 heph CG8924 Sbat CG42272
Lasp Gpo1 fwd CG11362 Paris CG32741-RA pwn Bruce-RA Fdx1 Irp-1A Arfip scrib dtn Ugt316A1 CG6937 Lsm11 CG34195 CG3847 ppk29 Dronc BcDNA.GH03108 Atx2 IntS2 Rsph1 CG13319
Cont ocm Top3beta klg Sur-8 CG14304 ATPsynC RpS3A pk Sod3 CG13995 CG12159 Pp2A-29B Sema2a yip2 Syt12 CG4297 cib CG43246 Tbh pnt GlcT CG6805 sNPF-R Dora
Chchd2 CG46306 NP15.6 Sqor Taf2 ash1 wapl Targ1 Nep7 CtsB l(3)82Fd-RJ CG44194 CG11504-RA asun RpS14a Drp1 lost DCAF12 mRpL35 kirre CRAT luna IntS6 phu AGO2
bc10 Mdr49 egh CG15267-RA Dpp10 nrm MsrA dpr17-RA CG6707 CG6254 saturn daw PI31 CG14450 Pi3K68D Lamp1 CG8173 vib sut4-RB NijB HDAC4 CG30377-RA CG13344-RA CG13097 CG5653
Flo2 CG14965 Ubr3 ari-1 PolI CG13252 mei-W68 Membrin Nrt wkd GluRIA l(3)82Fd-RM Dr Prosbeta6 RpS16 atms CG4598 pio CG8281 wcy CG14903 Tg Ns3 Rdh1 sob
nord rtet CG11714 Rbp2-RB pre-mod(mdg4)-B CG7484 Dad Dap160 CG13085 Hr3 hppy Rlip CG18528 mRpL34 Psc CG17271 Sgt1 CG45002 dan CG2225 Rok CG10802 Hrb98DE fdl Cyp6a17
CG34313 fend CG13551 CG14200 sd CG13192 CG32264 Prosalpha6 CG42404 CG16956 Arl5 apt CG30414-RA CG1578 CG31516 shrb Spase12 BORCS6 RYBP CG14990-RA CG13966-RA CG17337-RA Cad74A by eIF2alpha
ND-B15 Cct5-RB Cyp6u1 Ptip DPCoAC beat-IIIa CG11788 nAChRalpha7 dati Cad86C Clamp Mitofilin Actbeta Pgant7 Alas CG10581 Vha68-2 CG32409 CG33230 Sema1b Drice CG2124 CheB42c-RA AP-1sigma-RA CG3548
CG33047 mxc CG11779-RA Ir85a-RA apt-RB obst-B 1 Afti CG11980 CG5364 tsr Hakai RpL6 chas CG14647 Sirt2 CG13484 mei-S332 CkIIbeta Gasp kay sdk Ubx CG15269-RA CG15528
hbs vvl lin-52 CG2698 kcc Ih Pmi Cubn2 CG18815-RA CG14929-RA l(1)G0289 Btnd TkR99D CG11859-RA prd1 CG11357 Rubicon pre-mod(mdg4)-G CG8312 CG42795 Aldh7A1 did CG3368 Srp68 SCCRO3
CG13630 Upf2 Diedel CG13004 CG8366 glec Jra brwl syndapin RpS26 CG34398 dm1 Gdi Sld5 Rcd2 CG13344 CG31287-RA CG32705 CG11093-RA CG45428 CG33791-RB cpa Npc2b Zif CG32195
lin-28 Sc2-RA Prosap SC35 CG13392 CG4630 CG11085 Den1 CG13955 CG33792 Pkc53E GstS1 dpr16 CG5704 mats ato mab-21 zfh2 pcx CG11655 CG42286-RA snRNP-U1-C Spt-I wcd Cul1
CG3163 LSm7 sun sni Usp5 Skel CG32473-RC CG2269 CG42564 B-H1 CG9752 bru-3-RA smid LanB2 Arp3 CG12991 Apl trsn mxc-RA D Akr1B Ankle2 CG3625 CG13300 CG34112
CHES-1-like-RB Hr78 Vrp1 Pask CG11109 CG14990 CG4467 Cip4-RB CG31123 CG12728 GstD3 agt CG3902 Fs CG31279 PH4alphaEFB mRpS16 Psa CG14042 CG13055 l(3)psg2 SdhB srw ND-B18 pds5
CG10727 mei-38 Hydr1 trio-RA X11Lbeta Alg3 Kdm4B dom CG14853 armi CG2004 CG11779 Fur2 Ephrin Hus1-like CG11293-RA CG15646 mmy kni AIMP1 CSN3 Syx16 Plod rempA RpL41
CG15435 hoip nop5 Rtf1 ArfGAP1 Graf Tim10 scny CG6040 CG4293 CG11791 Cap-H2-RB Cpr92F RpL31 Srrm1 Arpc2 Ras85D RpL14 Atg5 repo osy lva CG4115 Cht2 CG18135
CG7326 Hsp70Ba tld ed-RA CAHbeta janA yps ssh CG7789 COX7AL2 gs CG33181-RD CG14561 Axn alpha-Est10 Tsf2 GlnRS CG33056-RE CG34318-RA itpl1 pcm CG14855 Atu Npc1a Rab27
mspo pan wb-RB CG6845 CG33111 CG10646 pico CG14696 eas Su(var)3-9 CG6765 LBR Cdc7 Tep4 Rdl lmgA pps Opbp zpg nrv2 MAN1 CG12224-RA CG18135-RC Sfxn1-3 CG6299
Trf Osi24 IP3K1-RA CG4286 C3G Rae1 mbc-RA GstD9-RA Ppcs tun SsRbeta PCNA CG1513 Snoo Mmp2 simj Rpn1 CG12880 adp CG14764-RB Hnf4 muskelin CG31998 gol CG30377
BEAF-32-RA CG2246 CG34199 Leash SuUR Mocs1 Dip-C CG33523 Moca-cyp Dcr-2 dmrt99B noc CG7453 CG33493-RA CG46311 Octbeta2R svp tkv-RA wrm2 Snx3 Idh3a SP1173 Lipt1 raskol retinin
kri RecQ4 jing Grip91 CG10570 Prp38 Sbds CG7744 Snmp2 CG16711 Upf3 RpS14b CG14715 Mur2B E3 salr CG12605 Adar Dhc36C anne CG16751 drongo-RC sicily lov Ptx1
CG5535 l(2)not2 verm-RE alph Dmel\CG12688 CG10462 Shawn Aef1 br Nelf-A CG14502 kin17 Fkbp12 CG31710 haf EMC7 Rbfox1 Raf CG1316 CG4119 Past1 CG5149 Wbp2 CG4238 Bsg
sns Tpi CG13685 lbm CG32944 CG10589 PGAP1 Picot upSET CG46314 CG12017 CG2875 spi Ank sca VhaAC39-1 sky robo1 PEK CG17167 regucalcin-RD Sdb PMCA RtGEF Ubc10
CG17544 CG9503 S Tom7 rdo CG10373-RA cdi-RA Grx3 mud CG45101 Lhr Rexo5 Kat60 l(2)34Fd CG5676 CG32473-RA app CG17288 snu CG12772-RA Sox21b Secp43 fng Stat92E glu
l(3)82Fd-RN Gyg CG7565 fd96Ca CG13516 Chsy tacc-RA CG4733 CG1172 CG32547 CG14372-RB Vha100-2 Mfe2 zld Tim17b bys Qsox2 CG43783 CG42238-RA Meltrin AnxB9 Fatp2 px CG2003 CheB38c
rdgA ebd2 CG9609 TrpRS skd Taf10 hbs-RB JhI-21 CG33714-RA D1 Polr2I CG15561 CG9328 unpg Elba2 CG7772 CG9107 CG3698 kek6 CG6094 MESR4-RB Clic CG40006 CG5946 Zcchc7
atos klu CG7945 CG2519 CG6106 mld CG4049 CG33555-RA hop CG8435 arr Hsp68 eIF3e r for Idh-RC prod Pym CG10559-RB CG34376 CadN CG43191 Mnr Tis11 CG33960-RB
levy Desat1 CG34126-RB prg CG12702 Ptp10D Not1-RE HLH3B stet mld-RA Ubc2 Uck bi Larp4B LManII CG4267 CycY Pax-RF RpS17 Sras Ugalt SH3PX1 mGluR Ppa Tep3
Men-b CG7231 Gpat4 Pak3 C1GalTA CG14985-RB Pglym78 CG1809 grh fj ovo CG15335-RB Nup188 inv org-1 scb Spt7 Vps4 Toll-7 tutl vsg ci CG11961 CG12560 CG4020
CG3168 CG11970 sc sima Nlg3 CG34310 AOX1 18w-RA Hr38 l(2)gd1 Hsp26 Mgstl ChLD3 Lar Nacalpha RpL22 CG7460 CG13806 Orct2 Trf2 CG7724 CG43229 CG43886 CG9135 Top3alpha
OdsH CG8461 CG3364 shakB eEF5 Ppat-Dpck Adf1 dpr13-RB CG12986 Pex3 CG7379 RpL13A nub jagn CG11811 Got2 ZnT35C CG4565 CG13101 mtd Mob4 nmo Pgant2 wge Uev1A
Syx13 Src64B Hsp67Bc tio RpS12 Rad23 Obp99b D19A rgn Ubr1 NK7.1 Bx42 CG32452-RB MTA1-like Nprl3 CG10731 btz-RB Sptr CG13168-RB Mkk4 hb Hsp70Ab beat-Va sut1 2mit
RfC4 CG3862 eRF3 Mms19 Fer2 anchor Cftr dome CG10348 fuz MED15 CG13667 ca Vav CG9338 CG8641 fz2 CG43861 fid COX6B Usp15-31 CHES-1-like CG6785 EloC mad2
IntS9 Cyfip grsm Mtmr6 Dro Ten-a CG34005-RB EMC6 RpS19b Tl CG6788 blot WUN-like path TfIIA-S rt sax-RB CG8908 Cam CG13928 fd59A DCTN5-p25 CG3520 l(3)05822 CheA56a
eIF2Bdelta CG9143 l(3)82Fd-RG Lmpt Axud1 Ogdh Dlc90F soti CG30122 CG8321 bai sktl lbk PGRP-LE Dhdds sfl en CG31810 rn Msp300 sei CG11052 CG15362 CG17646-RA bnl
Uba2 Ptr nord-RA Mco1 Mef2 312 Ndae1 CG10260-RB Kr CG5174 CG32280 RfC3 CG45086 CG42353 Hil Agpat2 Lrt sick ck CG13954 CG17841 zormin bcn92 Sin3A CenG1A
CG15019 toy Cpr97Ea CG3009 CG3823 l(2)SH0834 CG12010-RB Ir60e CG17221 Rich CG46320 dsf CanB Det pigeon Vlet mura pasi1 tnc akirin vih CG31493 Spn42Da CG31381 mRpL2-RA
CG15046 mib2 meigo CG4455 msk Jabba Art9 Wnt5 Rab14 Grip71 CG12395 Svil betaTub60D RSG7 Plc21C CG33658 CG43347 CG32521-RA CG32052 CG9016 CG14440 CG1812 mAChR-A Pyroxd1 CG13982
Ack-like CG3038 Rap2l Shark CG10948-RB Pli GlyRS CG18507-RB CG31064-RE ple CG11844-RB flz P5cr-2 Gp150 Efr RpS4 Sms CG12075 awd insc Ltn1 CG3008 Gsc bab2 Mps1
skl Nop17l CG13124 Pld CysRS foxo Prosalpha7 CG11198-RA CG4393 Gel Rx Trl CG5390 Egm uif Hph CG34203 Coq6 CG14767-RB Gen wrd NijA Fbl6 CG8892 csw
mRpL32 His1:CG33864 CG5823 CG1806 Abp1 nxf4 GEFmeso Tina-1 pxb eIF4A CG8677 aru CG10011 CG3104 EndoA CG15601 lwr nkd Sox100B fus eEF1alpha1 CG14321-RA bonsai CG12935 CG32944-RF
prel put PlexB sgl hoe2 HIP CG31064 CG16959 Socs16D-RA RapGAP1 NUCB1 CG6891 Osbp CG6791 Vrp1-RE chn senju CG12814 dyl SpdS mim mol CG7878 CG14446-RA asp
CG3894 MetRS Cat CG8192 CG34221 ko Mlc-c Nmnat CG5664 CG14047-RF Bet1 Fem-1 Slc45-1 bib CG6638 mib1 rpr CCT5 vlc PGRP-LD CG17364 Fife miple1 RpS27A TRAM
ssp6 Itgbn CG8419 Liprin-alpha exex fog Ugt302K1 Pgant3 TfIIEbeta CG30020 AsnRS CG33325 Utx Pax Atg8a CG4927 S6KL Epac Stt3A Fas1 Scsalpha1 CG31974 Hexo1 mago CG6465
verm-RC CG14132 ND-18 MFS10 COX4 CG5674 dpr13 Pen Nost Septin1 CG5835 l(3)80Fg Arfrp1 inaF-D wun2 wun CG32452 eIF4H1 CG12025 ND-B14.5B vari-RB ND-SGDH CG12713 CG6398 shep
lbk-RA CG32549-RA CG14118 mdu RpLP0 CG31999 RyR Dyro AnxB11 CG5715 smp-30 bbg Csk pod1 MCTS1 bbc-RB CG12617 CG9917 CG13739 CG12301 CASK CG17681-RA CG1824 pdm2 JMJD6
ckn ClpX fw Lac CG18213-RB lz CG12605-RC CG11138-RC CG17977 mlt Tom CG33981 CG7692 kis Cmpk RpS13 stc acj6 Ubqn CG14275 Pc CG12187-RA Ten-m Wdr92 CG7523
CG14292-RA CG4360 Tpst Rrp42 CG41378-RA GstZ2 hpo drongo stmA Mipp1 Nlp CG2218 Nek2 Neos Mmp1-RC Fas3 Arc2 CG3226 CG2321 CG33116 regucalcin Regnase-1 CG33484-RA CG1575 Dpit47
